Gene list: peptidyl-glutamic acid modification
Species: Homo sapiens
Database: Harmonizome dataset GO Biological Process Annotations 2025
Description: The modification of peptidyl-glutamic acid. (Gene Ontology, GO_0018200)
Link: http://amigo.geneontology.org/amigo/term/GO:0018200
Set type: biological process
Association: gene-biological process associations from curated gene annotations
Measurement: association by literature curation

Genes (16):
AGBL4, AGBL5, AGTPBP1, CEP41, CFAP20, NAA20, NAA80, TTLL1, TTLL10, TTLL3, TTLL4, TTLL6, TTLL7, TTLL8, VKORC1, VKORC1L1
